Organism: Homo sapiens
Source: Harmonizome dataset NURSA Protein Complexes
Set type: protein complex
Association: protein-protein complex associations by identification of protein in complex recovered using IP-MS
Measurement: protein complex by immuno-precipitation followed by mass spectrometry

Genes (321):
ACTG1 ACTG2 ACTL6A AHNAK AHSA1 AIP ALDOA AMBRA1 ANKMY2 ANLN ANXA2 ANXA7 API5 APPL1 ARCN1 ARFGAP3 ARFGEF1 ARHGAP1 ARHGEF6 ARHGEF7 ASNS ATG3 ATRX ATXN10 B3GLCT
BAG6 CACYBP CAMSAP2 CAND1 CAPG CAPNS1 CCAR2 CCNB1 CCNH CCT2 CCT3 CCT4 CCT5 CCT6A CCT7 CCT8 CDK3 CDK7 CHAMP1 CHD4 CHD8 CIP2A CIROZ CKAP5 CLASP1
CLASP2 CNOT1 COG5 COPZ1 CSE1L CSNK2A1 CTNND1 DBT DCTN1 DDX19A DDX39A DDX3Y DDX46 DDX5 DHRS3 DIAPH1 DIAPH3 DLAT DLD DLST DMAP1 DNAJA1 DNM1L DNM2 DNM3
DONSON DSP DYNC1H1 ECT2 EEF1A1 EEF1A2 EFTUD2 EHBP1L1 EIF3F EIF4A1 EIF4A2 EIF4A3 EIF4G1 EIF5AL1 ELOB ELOC ENO1 ERCC2 ERCC3 ERCC5 EXOC4 FAF1 FAM91A1 FASN FBXO41
FEN1 FHL2 FHL3 FUBP1 GAK GAPDH GAPVD1 GATAD2B GCLM GCN1 GIT1 GIT2 GSDME GTF2B GTF2H1 GTF2H2 GTF2H2C_2 GTF2H3 GTF2H4 GTF2H5 GTF2I GTF3C2 HCFC1 HDAC1 HDLBP
HELLS HHIPL1 HLTF HNRNPD HNRNPF HNRNPH1 HNRNPK HNRNPL HNRNPLL HNRNPM HNRNPU HSP90AA1 HSP90AB1 HSP90B1 HSPA1B HSPA1L HSPA2 HSPA5 HSPA6 HSPA8 HSPB1 HSPBP1 HSPD1 HUWE1 IPO4
IPO5 IPO7 IPO8 IPO9 IQGAP1 KATNIP KIF11 KIF23 KIF2C KIFC1 KNSTRN KPNA1 KPNB1 LDHA LIG4 LMNA LRRC40 MAD1L1 MAD2L1 MAGED2 MAP2K2 MAP2K7 MATR3 MMS19 MNAT1
MOB1A MRE11 MSH2 MSH6 MTA2 MTOR MYBL2 MYH10 MYH11 MYH9 MYO1E NACA NCAPD2 NCAPD3 NDRG1 NELFB NIBAN2 NRXN2 NSMF NUDC NUMA1 NUP155 NUP93 OGDH ORC6
OSBPL6 OTULIN OXSR1 PARP1 PATL1 PC PCBP1 PCBP2 PCBP3 PCNT PDCD6IP PDHX PDXDC1 PGK1 PHGDH PLIN3 POGZ POLDIP3 PPIA PPP2R1A PPP4C PRDX1 PRDX2 PRDX6 PRKDC
PRMT1 PSMC5 PTBP1 PUF60 QKI RACGAP1 RAD50 RAN RANBP2 RANGAP1 RAPGEF2 RAVER1 RBBP4 RBBP7 RCN1 RECQL4 RFC2 RFC3 RFC4 RFC5 RIF1 RNH1 RPA1 RPIA RPLP0
RPS8 RRM2 RUFY1 RUVBL1 RUVBL2 S100A9 SCRIB SCYL2 SEPTIN2 SF3A1 SFPQ SHC1 SIMC1 SMARCC2 SMC1A SMC2 SMC3 SMC4 SNRNP200 SNRPE SPEN SRSF2 SSBP3 SSBP4 STAT3
STAT6 TARDBP TBC1D9B TIMM44 TLN1 TNPO1 TNPO2 TNPO3 TOP2A TPI1 TRIM28 TRIP13 TSG101 TTC4 TTI1 TTK TUBA1C TUBA3E TUBA4A TUBB TUBB2A TUBB4B TUBB6 TUBB7P TUBGCP2
UBA1 UBA52 UBE2K UBE2S UBXN7 UMPS UNC45A VARS1 VIM WEE1 WIZ WRNIP1 WTAP XPO1 XRCC4 XRCC5 XRCC6 YWHAB YWHAE YWHAG ZC3HAV1L

Gene set: BL5431 (ERCC5)
